microRNA set: phosphatidylethanolamine N-methyltransferase activity (GO:0004608)
Species: Mus musculus
Database: miEAA, GO Annotations indirect mature

microRNAs (1):
- mmu-miR-124-3p
